Gene list: plasmablastic
Species: Homo sapiens
Database: Harmonizome dataset GeneRIF Biological Term Annotations
Set type: biological term
Association: gene-biological term associations from literature-supported statements describing functions of genes
Measurement: association by literature curation

Genes (10):
STAT3, MTOR, AREG, KIT, MYC, ALK, NOTCH1, BCL6, XBP1, CCND1
